Organism: Homo sapiens
Source: Enrichr library Rare Diseases AutoRIF ARCHS4 Predictions
Set type: genes associated with a disease
Resource: https://amp.pharm.mssm.edu/geneshot/

Genes (200):
ACADVL ACSM2A ACSM2B ACSM5 ADH1C ADH6 ADI1 AFM AGPAT3 AGXT AGXT2 AHCYL1 AIF1L ALDH1L1 ALDH2 ALDH3A2 ALDH4A1 ALDH6A1 ANXA11 APOC1 APOC4-APOC2 AQP1 AQP2 ARHGEF10L ARHGEF11
ASL ATP1A1 ATP1B1 ATP2A2 ATRN BCL2L2 BHMT BHMT2 C1orf115 C4A C4B C6 C8A C8B CAPNS1 CD81 CDC42BPB CDH16 CDK18 CEP170B CERS2 CFB CGN CGNL1 CHMP4B
CLCNKA CLCNKB CLMN CLPTM1 CMTM4 COBL COBLL1 CPB2 CTNND1 CUBN CYP2C9 CYP2J2 CYP4A11 CYP4A22 CYS1 DAB2IP DEFB1 DMGDH DNAJB2 DPYS ECHDC2 EFHD1 EGF EHHADH ELF3
ENTPD5 EPAS1 EPHX1 EPS8L2 ESRRA F11 GATM GJB1 GLUD1 GLYAT GLYATL1 GNA11 GPT GRINA H6PD HAO1 HAO2 HDLBP HGD HNF4A HPN HPR HPX HSD11B2 HSD17B6
INF2 ITIH1 ITIH4 KCNJ1 KCNJ16 KIAA1671 KIF1C KL KNG1 LAMP1 LDHD MAOB MAT1A MGAT4B MINK1 MST1L MTARC2 MYH14 MYO1D NAT8 NDRG2 NFE2L1 NFIC NHSL3 NR1H4
NR1I2 NUCB1 OGDH OGDHL OTC PAH PAX8 PC PCK1 PCK2 PDXK PKHD1 PLEKHM2 PLG PLXNB2 POR PPARD PRKACA PRODH2 PTH1R RAB5B RAP1GAP RBM47 RBP5 RRBP1
RXRA SDC4 SEC16B SELENOP SERINC2 SERPINA4 SLC12A1 SLC17A1 SLC20A2 SLC22A12 SLC22A6 SLC22A7 SLC22A8 SLC28A1 SLC2A2 SLC34A1 SLC38A3 SLC4A4 SLC60A1 SLCO1B1 SPSB1 STEAP3 SUCLG2 TBC1D9B TCEA3
TEF TFCP2L1 TGOLN2 TJP2 TMBIM1 TMEM127 TMEM176A TMEM37 TMEM63B TMEM72 TMT1A TNS3 TOM1L2 TP53INP2 TPCN1 TRIP10 TSPAN9 UGT1A9 UGT2B7 UMOD VTN VWA1 WDR72 ZDHHC5 ZHX3

Gene set: Hypomagnesemia 2 renal
